Organism: Homo sapiens
Source: miEAA, GO Annotations indirect mature

microRNAs (476):
hsa-let-7a-2-3p hsa-let-7a-5p hsa-let-7b-5p hsa-let-7c-5p hsa-let-7d-5p hsa-let-7e-5p hsa-let-7f-2-3p hsa-let-7f-5p hsa-let-7g-3p hsa-let-7g-5p hsa-let-7i-5p hsa-miR-100-5p hsa-miR-103a-3p hsa-miR-105-5p hsa-miR-107 hsa-miR-10b-3p hsa-miR-1185-1-3p hsa-miR-1185-2-3p hsa-miR-1202 hsa-miR-122-5p hsa-miR-1225-5p hsa-miR-1226-3p hsa-miR-1228-3p hsa-miR-1229-5p hsa-miR-122b-3p
hsa-miR-124-5p hsa-miR-1253 hsa-miR-125b-1-3p hsa-miR-125b-2-3p hsa-miR-125b-5p hsa-miR-126-3p hsa-miR-1271-5p hsa-miR-1273h-5p hsa-miR-1275 hsa-miR-1277-5p hsa-miR-128-3p hsa-miR-1285-3p hsa-miR-1288-5p hsa-miR-129-5p hsa-miR-1293 hsa-miR-1294 hsa-miR-133a-3p hsa-miR-133b hsa-miR-1343-3p hsa-miR-135a-5p hsa-miR-138-5p hsa-miR-139-5p hsa-miR-140-5p hsa-miR-141-3p hsa-miR-143-3p
hsa-miR-144-3p hsa-miR-145-5p hsa-miR-1468-3p hsa-miR-146a-3p hsa-miR-148a-3p hsa-miR-149-3p hsa-miR-149-5p hsa-miR-150-3p hsa-miR-152-3p hsa-miR-155-5p hsa-miR-15a-5p hsa-miR-15b-3p hsa-miR-15b-5p hsa-miR-16-5p hsa-miR-181b-5p hsa-miR-182-5p hsa-miR-1827 hsa-miR-183-5p hsa-miR-185-5p hsa-miR-18a-3p hsa-miR-18a-5p hsa-miR-190a-3p hsa-miR-191-5p hsa-miR-1910-3p hsa-miR-192-5p
hsa-miR-193b-3p hsa-miR-194-5p hsa-miR-195-5p hsa-miR-196a-5p hsa-miR-197-3p hsa-miR-197-5p hsa-miR-199a-5p hsa-miR-200b-3p hsa-miR-200c-3p hsa-miR-202-3p hsa-miR-203a-3p hsa-miR-203b-3p hsa-miR-206 hsa-miR-21-3p hsa-miR-21-5p hsa-miR-214-5p hsa-miR-215-5p hsa-miR-216a-5p hsa-miR-216b-5p hsa-miR-217-5p hsa-miR-218-1-3p hsa-miR-218-5p hsa-miR-221-3p hsa-miR-222-3p hsa-miR-223-3p
hsa-miR-223-5p hsa-miR-224-3p hsa-miR-224-5p hsa-miR-23a-3p hsa-miR-23b-3p hsa-miR-24-3p hsa-miR-2467-3p hsa-miR-25-5p hsa-miR-2682-5p hsa-miR-26b-5p hsa-miR-29a-3p hsa-miR-29b-3p hsa-miR-301a-5p hsa-miR-301b-5p hsa-miR-302a-3p hsa-miR-302a-5p hsa-miR-302b-3p hsa-miR-302c-3p hsa-miR-302d-3p hsa-miR-302e hsa-miR-3065-3p hsa-miR-30a-3p hsa-miR-30a-5p hsa-miR-30b-3p hsa-miR-30b-5p
hsa-miR-30c-1-3p hsa-miR-30c-2-3p hsa-miR-30c-5p hsa-miR-30d-5p hsa-miR-30e-5p hsa-miR-3120-3p hsa-miR-3122 hsa-miR-3124-3p hsa-miR-3125 hsa-miR-3127-3p hsa-miR-3132 hsa-miR-3144-5p hsa-miR-3148 hsa-miR-3163 hsa-miR-3175 hsa-miR-3180-5p hsa-miR-3187-3p hsa-miR-3187-5p hsa-miR-3191-3p hsa-miR-3191-5p hsa-miR-3194-3p hsa-miR-3197 hsa-miR-32-5p hsa-miR-3200-5p hsa-miR-320a-3p
hsa-miR-326 hsa-miR-329-3p hsa-miR-330-5p hsa-miR-331-3p hsa-miR-335-5p hsa-miR-338-3p hsa-miR-33a-3p hsa-miR-33a-5p hsa-miR-340-5p hsa-miR-342-3p hsa-miR-34a-3p hsa-miR-34a-5p hsa-miR-34b-5p hsa-miR-3609 hsa-miR-3612 hsa-miR-3613-3p hsa-miR-3617-3p hsa-miR-362-3p hsa-miR-363-5p hsa-miR-3646 hsa-miR-3658 hsa-miR-3660 hsa-miR-3662 hsa-miR-3663-5p hsa-miR-3667-3p
hsa-miR-3689a-3p hsa-miR-3689b-3p hsa-miR-3689c hsa-miR-372-3p hsa-miR-373-3p hsa-miR-374b-5p hsa-miR-375-3p hsa-miR-376a-3p hsa-miR-376b-3p hsa-miR-376c-3p hsa-miR-377-3p hsa-miR-377-5p hsa-miR-378a-3p hsa-miR-383-5p hsa-miR-384 hsa-miR-3907 hsa-miR-3913-3p hsa-miR-3913-5p hsa-miR-3916 hsa-miR-3919 hsa-miR-3921 hsa-miR-3924 hsa-miR-3927-3p hsa-miR-3929 hsa-miR-3935
hsa-miR-3941 hsa-miR-3972 hsa-miR-424-5p hsa-miR-4257 hsa-miR-4260 hsa-miR-4272 hsa-miR-429 hsa-miR-4299 hsa-miR-4310 hsa-miR-4311 hsa-miR-4317 hsa-miR-4423-3p hsa-miR-4433a-3p hsa-miR-4433a-5p hsa-miR-4433b-5p hsa-miR-4435 hsa-miR-4455 hsa-miR-4456 hsa-miR-4458 hsa-miR-4478 hsa-miR-448 hsa-miR-4480 hsa-miR-4483 hsa-miR-449c-5p hsa-miR-4500
hsa-miR-4501 hsa-miR-4504 hsa-miR-4508 hsa-miR-450a-1-3p hsa-miR-450a-2-3p hsa-miR-4511 hsa-miR-452-5p hsa-miR-4524a-5p hsa-miR-4524b-5p hsa-miR-4525 hsa-miR-4526 hsa-miR-4535 hsa-miR-4537 hsa-miR-4539 hsa-miR-455-3p hsa-miR-455-5p hsa-miR-4635 hsa-miR-4639-3p hsa-miR-4641 hsa-miR-4643 hsa-miR-4649-3p hsa-miR-4651 hsa-miR-4652-5p hsa-miR-4653-5p hsa-miR-4655-5p
hsa-miR-466 hsa-miR-4665-5p hsa-miR-4667-5p hsa-miR-4668-5p hsa-miR-4670-3p hsa-miR-4676-3p hsa-miR-4683 hsa-miR-4695-5p hsa-miR-4700-5p hsa-miR-4701-5p hsa-miR-4710 hsa-miR-4716-5p hsa-miR-4723-5p hsa-miR-4727-5p hsa-miR-4728-5p hsa-miR-4732-3p hsa-miR-4755-3p hsa-miR-4777-3p hsa-miR-4781-3p hsa-miR-4786-5p hsa-miR-4789-3p hsa-miR-4789-5p hsa-miR-4793-5p hsa-miR-4800-5p hsa-miR-484
hsa-miR-485-5p hsa-miR-486-5p hsa-miR-487a-3p hsa-miR-488-5p hsa-miR-489-3p hsa-miR-492 hsa-miR-494-3p hsa-miR-497-5p hsa-miR-5001-3p hsa-miR-5003-5p hsa-miR-5006-5p hsa-miR-5007-5p hsa-miR-5010-5p hsa-miR-5011-5p hsa-miR-502-5p hsa-miR-503-5p hsa-miR-505-3p hsa-miR-5089-5p hsa-miR-5090 hsa-miR-511-3p hsa-miR-5189-5p hsa-miR-518a-3p hsa-miR-518b hsa-miR-518c-3p hsa-miR-518c-5p
hsa-miR-518d-3p hsa-miR-518e-3p hsa-miR-518f-3p hsa-miR-520a-3p hsa-miR-520a-5p hsa-miR-520b-3p hsa-miR-520c-3p hsa-miR-520d-3p hsa-miR-520e-3p hsa-miR-522-3p hsa-miR-525-5p hsa-miR-539-5p hsa-miR-542-3p hsa-miR-544a hsa-miR-548ac hsa-miR-548ah-5p hsa-miR-548as-3p hsa-miR-548at-5p hsa-miR-548az-5p hsa-miR-548bb-3p hsa-miR-548c-3p hsa-miR-548d-3p hsa-miR-548e-5p hsa-miR-548h-3p hsa-miR-548n
hsa-miR-548q hsa-miR-548s hsa-miR-548t-5p hsa-miR-548u hsa-miR-548z hsa-miR-551b-5p hsa-miR-5572 hsa-miR-5580-3p hsa-miR-5580-5p hsa-miR-5586-3p hsa-miR-5681a hsa-miR-5691 hsa-miR-5698 hsa-miR-570-3p hsa-miR-577 hsa-miR-583 hsa-miR-588 hsa-miR-592 hsa-miR-597-5p hsa-miR-603 hsa-miR-608 hsa-miR-6084 hsa-miR-6086 hsa-miR-612 hsa-miR-6124
hsa-miR-6131 hsa-miR-615-3p hsa-miR-619-5p hsa-miR-625-5p hsa-miR-628-5p hsa-miR-629-3p hsa-miR-630 hsa-miR-635 hsa-miR-637 hsa-miR-646 hsa-miR-6499-3p hsa-miR-650 hsa-miR-6502-3p hsa-miR-6506-5p hsa-miR-6511a-5p hsa-miR-6513-5p hsa-miR-6516-5p hsa-miR-652-3p hsa-miR-658 hsa-miR-659-5p hsa-miR-665 hsa-miR-6719-3p hsa-miR-6721-5p hsa-miR-6727-5p hsa-miR-6730-3p
hsa-miR-6731-5p hsa-miR-6732-5p hsa-miR-6738-3p hsa-miR-6740-5p hsa-miR-6742-3p hsa-miR-6745 hsa-miR-6748-5p hsa-miR-675-3p hsa-miR-6751-5p hsa-miR-6752-5p hsa-miR-6756-3p hsa-miR-6756-5p hsa-miR-6761-5p hsa-miR-6762-3p hsa-miR-6764-3p hsa-miR-6765-5p hsa-miR-6766-5p hsa-miR-6769a-5p hsa-miR-6769b-5p hsa-miR-6770-5p hsa-miR-6774-5p hsa-miR-6775-5p hsa-miR-6779-5p hsa-miR-6780a-3p hsa-miR-6780a-5p
hsa-miR-6783-3p hsa-miR-6785-5p hsa-miR-6788-5p hsa-miR-6794-3p hsa-miR-6799-5p hsa-miR-6803-5p hsa-miR-6804-5p hsa-miR-6805-3p hsa-miR-6807-5p hsa-miR-6808-5p hsa-miR-6810-5p hsa-miR-6817-3p hsa-miR-6824-3p hsa-miR-6831-5p hsa-miR-6838-5p hsa-miR-6840-3p hsa-miR-6842-5p hsa-miR-6847-5p hsa-miR-6852-5p hsa-miR-6859-5p hsa-miR-6860 hsa-miR-6861-3p hsa-miR-6867-5p hsa-miR-6870-5p hsa-miR-6871-3p
hsa-miR-6872-3p hsa-miR-6873-3p hsa-miR-6881-3p hsa-miR-6883-5p hsa-miR-6884-3p hsa-miR-6884-5p hsa-miR-6888-5p hsa-miR-6893-5p hsa-miR-7-1-3p hsa-miR-7-5p hsa-miR-7106-5p hsa-miR-7108-3p hsa-miR-7109-5p hsa-miR-7110-3p hsa-miR-7110-5p hsa-miR-7111-3p hsa-miR-7111-5p hsa-miR-7112-5p hsa-miR-7151-5p hsa-miR-7155-5p hsa-miR-7157-5p hsa-miR-7158-3p hsa-miR-7160-5p hsa-miR-7161-3p hsa-miR-7161-5p
hsa-miR-744-5p hsa-miR-7855-5p hsa-miR-7856-5p hsa-miR-7978 hsa-miR-8060 hsa-miR-8065 hsa-miR-8071 hsa-miR-8085 hsa-miR-8089 hsa-miR-8485 hsa-miR-877-3p hsa-miR-885-3p hsa-miR-885-5p hsa-miR-887-5p hsa-miR-892c-3p hsa-miR-9-5p hsa-miR-924 hsa-miR-92a-3p hsa-miR-92b-3p hsa-miR-935 hsa-miR-939-3p hsa-miR-940 hsa-miR-96-5p hsa-miR-98-5p hsa-miR-99a-5p
hsa-miR-99b-5p

microRNA set: phosphatidylinositol 3-kinase binding (GO:0043548)
